Set: PMC10135928__F7
Species: Homo sapiens
Database: Harmonizome dataset PFOCR Pathway Figure Associations 2024
Description: Lipid synthesis in adipocyte differentiation and functions (Pathway Figure Optical Character Recognition, )
Study: PMC10135928
Link: https://pfocr.wikipathways.org/figures/PMC10135928__F7.html
Set type: pathway
Association: protein-pathway associations extracted from figures in published literature
Measurement: association by literature curation

Genes (7):
- CD36 (CD36 molecule (CD36 blood group))
- DGAT1 (diacylglycerol O-acyltransferase 1)
- DGAT2 (diacylglycerol O-acyltransferase 2)
- EBP (EBP cholestenol delta-isomerase)
- FASN (fatty acid synthase)
- MSC (musculin)
- TG (thyroglobulin)
